N-methyltransferase activity (GO:0008170)
Saccharomyces cerevisiae, YeastEnrichr library GO Molecular Function 2018

Set type: genes annotated to a Gene Ontology molecular function

Genes (12):
ABD1 BMT5 BMT6 CHO2 DIM1 HPM1 MRM1 MTF1 OPI3 TRM1 TRM11 TRM112
